# ZNF621 (zinc finger protein 621)

Organism: Homo sapiens
Source: ChEA3 tissue library, prostate
Content: genes co-expressed with the factor in samples of this tissue

Co-expressed genes (300):
SHPRH ZNF562 ZNF667 MBD5 ZNF493 NKTR MPV17L CCDC125 SMAD2 B4GALNT2 PHC3 TEX9 ZNF37BP HOOK3 TET2 ATXN3 REV3L ICA1L AKR1B15 UBN2 CFLAR ZNF445 ZNF37A MDM4 GK5
ZNF891 POU5F2 FAM241A RP11-455G16.1 ERVW-1 N4BP2L2 AGO3 AC073333.1 PLEKHA5 REL RP11-124L9.2 ZFP14 CEP43 ZNF333 FSIP2 HLA-DQA1 TVP23C ZNF587B NOPCHAP1 C12orf76 AL023806.1 ZNF470 PDE6A ZNF431 GOLGB1
ZNF519 TIGD1 ATAD2B ZNF814 ZNF233 OLA1P3 ZSCAN30 INO80D LRCH3 FGF13 ZNF26 ZNF587 AMN1 ARID1B SPATA6L ZNF506 RGPD6 ANKLE1 FAM47E TPH2 ATP9B KLRD1 ABCA9 ACSM2A RPAP2
ARL17B ZNF141 ZNF280D ZNF417 ALG11 RP11-226E21.4 NPIPB4 HELB USF3 KYNU WTIP CATSPER2 SHC4 SMG1 ALPK1 KIR3DX1 RP11-1023L17.1 ZNF708 NXNL2 CC2D2A DDHD1 ZNF670-ZNF695 NEDD4 LHFPL5 ZNF841
CCDC66 LINC02898 ZNF483 TYW5 TCAF2 CPLANE1 ZBTB37 SLFN12L KLF8 NIBAN3 CA5B CAPS2 ZNF793 CLASP2 ASPA ACOT11 NOTCH2NLA GCC2 TNRC6B KATNAL2 EFCAB6 ZNF33A LRP2BP FBXL2 RP11-9J18.1
ZNF382 BAZ2B C4BPB AC009060.1 MPDZ ZNF721 ABCA5 CCDC122 FRK DNAJC10 STK33 ANKRD36 CYB5R4 GOLGA4 SCAI FAM227A SPDYA PAPPA CYB5R5 CLN5 LRRTM2 MIPOL1 SECISBP2 KIAA0825 TTC7B
ODF2L PUS7L INTS6 GSG1 GTF2IRD2 TMEM212 BLOC1S6 SPDYE16 AL136097.1 CARINH CRYBB2P1 NR2C2 ORC4 DYNAP MYORG LONRF2 ZNF347 WDPCP SLC27A5 POC1B ZBTB25 UNC80 USP34 MED28 CDKL5
RP11-10O17.1 ABI2 EFHC1 KANSL1L TMC2 BBIP1 SPATA31G1 SFT2D2 GABPB2 ABCA6 CSPG4P12 PCDHA4 HTRA4 TAB3 OPHN1 PFN1P2 AKAP19 ITK TMEM45A BLTP1 C8orf34 CFAP44 LPP AC092881.1 HTN1
INTU GPATCH2L ATM CCDC30 KRABD5 DPY19L3 SLC14A2 BRWD1 GALR1 ANKRD44 SMG1P7 DPY19L2P2 ZNF224 ZNF660 GADL1 NPHP3 ZDHHC15 MYSM1 AC024560.3 ZNF507 CTD-2554C21.2 CLHC1 CFAP70 POLR2J3 ELK4
RGPD5 RP11-274B21.1 AAK1 ACSM2B KMT2C ZNF440 FAM221A FBXL20 MTRFR KCNE4 KPNA5 AC008072.1 TCTN1 LCLAT1 PPIP5K2 EXOSC6 TAS2R30 ZNF439 KLHL6 APOL4 RP11-437B10.1 SLC35E3 ZNF611 DCAF16 TBCK
CNKSR3 ZMAT1 ZC3H11D PIAS2 AC109486.1 MRTFB INO80C SLC60A2 HERC2P9 HTN3 RP11-307A17.2 TTC14 TUT4 SPEF2 RP11-1264N5.1 ZNF780B NPAP1 MAGI2 ZNF850 ENOSF1 WHAMMP2 IGFL4 MTO1 WDR27 CCSER1
PLA2R1 ZNF200 NAPG ZNF33B ASH1L WHAMMP3 COA1 ALMS1 TOGARAM2 PIKFYVE ADAM32 HYCC2 RP11-646I6.3 MYO9A BRAF HLA-L DMAC2L RORA CACNB4 L3MBTL1 LRRN3 GOLGA2P5 ZNF549 SLC25A27 MCF2L2
